Set: nucleoid
Species: Homo sapiens
Database: Harmonizome dataset GeneRIF Biological Term Annotations
Description: The region of a virus, bacterial cell, mitochondrion or chloroplast to which the nucleic acid is confined. (Gene Ontology, GO_0009295)
Set type: biological term
Association: gene-biological term associations from literature-supported statements describing functions of genes
Measurement: association by literature curation

Genes (7):
DHX30, TFAM, UQCC2, TMEM70, POLG2, TP53, CLPX
